Organism: Drosophila melanogaster
Source: Alliance of Genome Resources disease annotations
Evidence codes: IEA electronic annotation

Associated genes (2):
- CG8916 (uncharacterized protein): implicated via orthology, IEA based on Gabra6 (Rno)
- Pka-R1 (Protein kinase, cAMP-dependent, regulatory subunit type 1): implicated via orthology, IEA based on PRKAR1A (Hsa)

Further genes annotated to more specific terms (16):
Ca-alpha1T, CG31661, CG31926, CG31928, ClC-a, Dop2R, Galphas, Irk1, Irk3, MAGE, Ncc69, NKCC, Rnb, Spn75F, sro, Su(var)3-3

Disease: adrenal gland hyperfunction
Excess production of ADRENAL CORTEX HORMONES such as ALDOSTERONE; HYDROCORTISONE; DEHYDROEPIANDROSTERONE; and/or ANDROSTENEDIONE. Hyperadrenal syndromes include CUSHING SYNDROME; HYPERALDOSTERONISM; and VIRILISM.
Identifier: DOID:3947
Synonyms: adrenocortical hyperfunction; Hyperadrenalism; Hyperadrenocorticism; hypercorticism; hypercortisolism
Parent terms: is a adrenal cortex disease
Child terms with annotated genes: apparent mineralocorticoid excess syndrome (1); primary hyperaldosteronism (15); Cushing Syndrome (2)
